Organism: Macaca mulatta
Source: Gene Ontology annotations
Aspect: biological process
Evidence codes: IEA electronic annotation

Genes annotated directly (2):
- NR5A1 (nuclear receptor subfamily 5 group A member 1): involved in, IEA
- ZFPM2 (zinc finger protein, FOG family member 2): involved in, IEA

GO term: negative regulation of female gonad development
Any process that stops, prevents, or reduces the frequency, rate or extent of female gonad development.
Identifier: GO:2000195
Synonyms: negative regulation of ovarian development; negative regulation of ovary development
Parent terms: is a negative regulation of gonad development; is a regulation of female gonad development
Regulates: negatively regulates female gonad development
